# ARL4D

Organism: Homo sapiens
Source: miEAA, miRTarBase mature

microRNAs (15):
hsa-miR-183-3p, hsa-miR-186-3p, hsa-miR-219a-2-3p, hsa-miR-219b-3p, hsa-miR-224-5p, hsa-miR-3691-3p, hsa-miR-4452, hsa-miR-4635, hsa-miR-4733-5p, hsa-miR-515-5p, hsa-miR-519d-5p, hsa-miR-519e-5p, hsa-miR-5680, hsa-miR-5695, hsa-miR-6729-3p
